ATP6V1G2-DDX39B (Homo sapiens): relations recorded in curated interaction databases

ATP6V1G2-DDX39B interacts with ATP6V1B2 (BioGRID) [PMID 35271311]; LAMP1 (BioGRID) [PMID 35271311]; LAMTOR2 (BioGRID) [PMID 35271311]; RAB14 (BioGRID) [PMID 35271311]; STX12 (BioGRID) [PMID 35271311]; STX7 (BioGRID) [PMID 35271311]; TRIM25 (BioGRID) [PMID 29117863]; TRIM67 (BioGRID) [PMID 36215168]; VAMP3 (BioGRID) [PMID 35271311].